Pathway: Fatty acid omega oxidation
Species: Rattus norvegicus
Database: Wikipathways, Enrichment Map gene sets
Identifier: WP133

Genes (12):
Cyp2e1, Cyp3a2, Aldh1a1, Acad10, Adh1c, Adh4, Cyp1a1, Adh6, Adh5, Adh7, Cyp4a2, Aldh2
